Organism: Drosophila melanogaster
Source: Alliance of Genome Resources curated wild-type expression

Genes expressed here (1):
- fru (fruitless): (adult stage, in situ reporter) PMID:20832311

Structure: adult fruitless aIP-h neuron
Adult fruitless neuron of the aIP-h cluster in the anterior inferior protocerebrum, which comprises approximately 11 neurons (Cachero et al., 2010).
Identifier: FBbt:00110445
Synonyms: aIP-h neuron; fru-aIP-h
Parent terms: is a fruitless expressing neuron; is a adult WEDa2 lineage neuron
